# KETANSERIN TARTRATE

Organism: Homo sapiens
Source: DGIdb

Targets (4):
- CYP2D6 (cytochrome P450 family 2 subfamily D member 6 (gene/pseudogene)): DTC
- HPGD (15-hydroxyprostaglandin dehydrogenase): DTC
- KCNH2 (potassium voltage-gated channel subfamily H member 2): DTC
- NPSR1 (neuropeptide S receptor 1): DTC
